PD088057
Homo sapiens, Probes & Drugs

Targets (8):
- AR (androgen receptor): cellular pActivity 6.07
- CYP3A4 (cytochrome P450 family 3 subfamily A member 4): biochemical pActivity 6.1
- HPGD (15-hydroxyprostaglandin dehydrogenase): biochemical pActivity 6.05
- KMT2A (lysine methyltransferase 2A): biochemical pActivity 4.7
- MAPK1 (mitogen-activated protein kinase 1): biochemical pActivity 4.9
- MAPT (microtubule associated protein tau): biochemical pActivity 5.1
- MEN1 (menin 1): biochemical pActivity 4.7
- RAF1 (Raf-1 proto-oncogene, serine/threonine kinase): biochemical pActivity 4.85
